Organism: Rattus norvegicus
Source: Rat Genome Database disease ontology annotations
Evidence codes: IEP expression pattern; ISO sequence orthology

Genes annotated directly (2):
- Aif1 (allograft inflammatory factor 1): IEP PMID:18585922
- Cirbp (cold inducible RNA binding protein): ISO from CTD PMID:24223948

Further genes annotated to more specific terms (62):
- Rps6ka1 (ribosomal protein S6 kinase A1)
- Apoe (apolipoprotein E)
- Slc29a1 (solute carrier family 29 member 1)
- Drd2 (dopamine receptor D2)
- Htr2a (5-hydroxytryptamine receptor 2A)
- Ank3 (ankyrin 3)
- Oprk1 (opioid receptor, kappa 1)
- Mecp2 (methyl CpG binding protein 2)
- Foxo4 (forkhead box O4)
- C5 (complement C5)
- Arhgef10 (Rho guanine nucleotide exchange factor 10)
- Crhr1 (corticotropin releasing hormone receptor 1)
- Tlr4 (toll-like receptor 4)
- Npy5r (neuropeptide Y receptor Y5)
- Igf2 (insulin-like growth factor 2)
- Prl (prolactin)
- Hdac2 (histone deacetylase 2)
- Mir7b (microRNA 7b)
- Pdyn (prodynorphin)
- Pnoc (prepronociceptin)
- Cnr1 (cannabinoid receptor 1)
- Ankk1 (ankyrin repeat and kinase domain containing 1)
- Grm5 (glutamate metabotropic receptor 5)
- Igf1 (insulin-like growth factor 1)
- Ngf (nerve growth factor)
- Nos1 (nitric oxide synthase 1)
- Dnmt3b (DNA methyltransferase 3 beta)
- Dnmt1 (DNA methyltransferase 1)
- Mat2a (methionine adenosyltransferase 2A)
- Cck (cholecystokinin)
- Dio3 (iodothyronine deiodinase 3)
- Nr3c1 (nuclear receptor subfamily 3, group C, member 1)
- Rasgrf1 (RAS protein-specific guanine nucleotide-releasing factor 1)
- Mir326 (microRNA 326)
- Ehmt2 (euchromatic histone lysine methyltransferase 2)
- Cat (catalase)
- Slc6a4 (solute carrier family 6 member 4)
- Nr3c2 (nuclear receptor subfamily 3, group C, member 2)
- Oprl1 (opioid related nociceptin receptor 1)
- Per2 (period circadian regulator 2)
- Grin2b (glutamate ionotropic receptor NMDA type subunit 2B)
- Setd7 (SET domain containing 7, histone lysine methyltransferase)
- Gabrg2 (gamma-aminobutyric acid type A receptor subunit gamma 2)
- Hectd4 (HECT domain E3 ubiquitin protein ligase 4)
- C3 (complement C3)
- Hsd11b2 (hydroxysteroid 11-beta dehydrogenase 2)
- Cacna1d (calcium voltage-gated channel subunit alpha1 D)
- Rhoa (ras homolog family member A)
- Gabrb3 (gamma-aminobutyric acid type A receptor subunit beta 3)
- Aldh2 (aldehyde dehydrogenase 2 family member)
- Mtr (5-methyltetrahydrofolate-homocysteine methyltransferase)
- Pten (phosphatase and tensin homolog)
- Hdac4 (histone deacetylase 4)
- Slc25a12 (solute carrier family 25 member 12)
- Slc6a3 (solute carrier family 6 member 3)
- Camk2a (calcium/calmodulin-dependent protein kinase II alpha)
- Ptgs2 (prostaglandin-endoperoxide synthase 2)
- Ube3a (ubiquitin protein ligase E3A)
- Bpifa1 (BPI fold containing family A, member 1)
- Pomc (proopiomelanocortin)
- Avp (arginine vasopressin)
- Igf1r (insulin-like growth factor 1 receptor)

Disease: Alcohol-Induced Disorders, Nervous System
Acute and chronic neurologic disorders associated with the various neurologic effects of ETHANOL. Primary sites of injury include the brain and peripheral nerves.
Identifier: DOID:9007727
Synonyms: Alcohol Abuse, Nervous System; Ethanol Induced Nervous System Disorders; Ethyl Alcohol Abuse Neurologic Syndromes
Parent terms: is a toxic encephalopathy; is a Alcohol-Related Disorders
Child terms with annotated genes: alcoholic neuropathy (5); alcohol-induced mental disorder (51); Alcohol Withdrawal Delirium (5); Alcohol Withdrawal Seizures (6); Alcohol Amnestic Disorder (2)
